Organism: Mus musculus
Source: miEAA, miRTarBase mature

microRNAs (1):
mmu-miR-362-5p

microRNA set: Ube2e3
